D-aspartate import across plasma membrane
Bos taurus, Gene Ontology annotations

The directed import of D-aspartate from the extracellular region across the plasma membrane and into the cytosol.

Identifier: GO:0070779
Synonyms: D-aspartate import into cell; D-aspartate uptake
Parent terms: is a D-aspartate transmembrane transport; is a amino acid import across plasma membrane
Aspect: biological process
Evidence codes: IBA biological aspect of ancestor; IEA electronic annotation; ISS sequence or structural similarity

Genes annotated directly (2):
- SLC1A1 (solute carrier family 1 member 1): involved in, IEA
- SLC1A3 (solute carrier family 1 member 3): involved in, ISS; IBA; IEA
